Cell type: Macrophage, Peripheral blood
Species: Homo sapiens
Database: CellMarker 2.0
Cell Ontology: CL:0000235
Papers: Serum from patients with systemic vasculitis induces alternatively activated macrophage M2c polarization. Clinical immunology (Orlando, Fla.) 2014 (PMID 24631966) | Visualization and analysis of single-cell RNA-seq data by kernel-based similarity learning. Nature methods 2017 (PMID 28263960) | Estimation of immune cell content in tumour tissue using single-cell RNA-seq data. Nature communications 2017 (PMID 29230012) | Adenosine deaminase 2 as a biomarker of macrophage activation syndrome in systemic juvenile idiopathic arthritis. Annals of the rheumatic diseases 2019 (PMID 31707357) | Single-Cell RNA Sequencing Reveals the Expansion of Cytotoxic CD11+ T Lymphocytes and a Landscape of Immune Cells in Primary Sjögren’s Syndrome. Frontiers in immunology 2021 (PMID 33603736) | MR1-Restricted MAIT Cells From The Human Lung Mucosal Surface Have Distinct Phenotypic, Functional, and Transcriptomic Features That Are Preserved in HIV Infection. Frontiers in immunology 2021 (PMID 33897687) | Latent Cytomegalovirus-Driven Recruitment of Activated CD4+ T Cells Promotes Virus Reactivation. Frontiers in immunology 2021 (PMID 33912186) | Single-cell RNA sequencing reveals induction of distinct trained-immunity programs in human monocytes. The Journal of clinical investigation 2022 (PMID 35133977)
Tissue: Peripheral blood
Condition: normal

Marker genes (16):
- MARCO (macrophage receptor with collagenous structure): experiment (PMID 33897687)
- CD83 (CD83 molecule): experiment (PMID 35133977)
- IFI6 (interferon alpha inducible protein 6): experiment (PMID 35133977)
- CD163 (CD163 molecule): single-cell sequencing (PMID 29230012)
- MS4A7 (membrane spanning 4-domains A7): experiment (PMID 33603736)
- CD14 (CD14 molecule): experiment (PMID 24631966, 33897687); single-cell sequencing (PMID 29230012)
- STAT1 (signal transducer and activator of transcription 1): experiment (PMID 35133977)
- CSF1R (colony stimulating factor 1 receptor): single-cell sequencing (PMID 29230012)
- VSIG4 (V-set and immunoglobulin domain containing 4): experiment (PMID 33897687)
- CD36 (CD36 molecule (CD36 blood group)): experiment (PMID 35133977)
- IL1B (interleukin 1 beta): experiment (PMID 35133977)
- CD68 (CD68 molecule): experiment (PMID 31707357, 33603736, 33912186); single-cell sequencing (PMID 29230012)
- LYZ (lysozyme): experiment (PMID 28263960)
- TNF (tumor necrosis factor): experiment (PMID 35133977)
- FCGR1A (Fc gamma receptor Ia): reported as CD64; experiment (PMID 33912186)
- FCGR3A (Fc gamma receptor IIIa): single-cell sequencing (PMID 29230012)
